Organism: Mus musculus
Source: Alliance of Genome Resources curated wild-type expression
Aspect: anatomical structure

Genes expressed here (13):
- Msx1 (msh homeobox 1): (TS27, RNA in situ) PMID:36641754
- Msx2 (msh homeobox 2): (TS22, RNA in situ) PMID:23425387
- Gas1 (growth arrest specific 1): (TS22, knock-in reporter) PMID:36265686
- Fzd6 (frizzled class receptor 6): (TS22, knock-in reporter) PMID:21665003
- Lmx1b (LIM homeobox transcription factor 1 beta): (TS27, RNA in situ) PMID:36641754
- Dlx5 (distal-less homeobox 5): (TS22, RNA in situ) PMID:23425387
- Lgr6 (leucine-rich repeat-containing G protein-coupled receptor 6): (TS27, RNA in situ) PMID:36641754
- Axin2 (axin 2): (TS27, RNA in situ) PMID:36641754
- Hoxc13 (homeobox C13): (TS27, RNA in situ) PMID:36641754
- Akr1a1 (aldo-keto reductase family 1, member A1): (TS22, RNA in situ) PMID:10842086
- Krt5 (keratin 5): (TS28, immunohistochemistry) PMID:36641754
- Shc4 (SHC (Src homology 2 domain containing) family, member 4): (TS24, immunohistochemistry) PMID:21117147
- Krt10 (keratin 10): (TS28, immunohistochemistry) PMID:36641754

Further genes annotated to more specific terms (7):
Col1a1, Pde8b, Irs2, Cdh2, Sall1, Bmp5, Ppp1r1a

Structure: hindlimb digit skin
Identifier: EMAPA:32942
Parent terms: is a foot skin; is a digit skin; part of hindlimb digit
Child terms with annotated genes: hindlimb digit 1 skin (5); hindlimb digit 2 skin (5); hindlimb digit 3 skin (5); hindlimb digit 4 skin (4); hindlimb digit 5 skin (2); hindlimb digit dermis (2); hindlimb digit epidermis (1)
